Mitochondrial protein import
Rattus norvegicus, Reactome, Enrichment Map gene sets

Identifier: R-RNO-1268020.1
Note: members projected from human orthologs

Genes (10):
- Fxn (frataxin)
- Atp5f1b (ATP synthase F1 subunit beta)
- Otc (ornithine transcarbamylase)
- Ldhd (lactate dehydrogenase D)
- Pitrm1 (pitrilysin metallopeptidase 1)
- Hscb (HscB mitochondrial iron-sulfur cluster co-chaperone)
- Ndufb8 (NADH:ubiquinone oxidoreductase subunit B8)
- Coq2 (coenzyme Q2, polyprenyltransferase)
- Hspd1 (heat shock protein family D (Hsp60) member 1)
- Atp5mc3 (ATP synthase membrane subunit c locus 3)
